Organism: Homo sapiens
Source: ChEA3 tissue library, colon
Content: genes co-expressed with the factor in samples of this tissue

Co-expressed genes (300):
ZNF887P, TSSK5P, ELAC2, HASPIN, FBXO5, GEMIN4, PCGF6, SMG8, ABCF2, EPOP, POMGNT2, DDX28, WDCP, RPUSD2, MCM2, ORC1, UTP18, TRAP1, UBFD1, ALKBH4, YY2, SUPT16H, GTF3C4, NUP188, RPA1,
PARP1, SSRP1, LMNB2, DHX9, MCM3, ZKSCAN4, SLC39A6, CDC25A, CBX8, MIEF1, DBIL5P, ADO, ADNP2, QSOX2, CDCA4, ZNF48, PGAM5, MCM4, RRP1B, KDM1A, WNT10B, TWNK, ALYREF, PNO1, UHRF1,
NUP50, YRDC, BIRC5, NPM3, MTHFD1L, USP5, NKRF, BYSL, XPO5, EFTUD2, CDC27, NAT10, FBXO45, CCT7, IPO5, ZNF367, CDT1, MSTO2P, SHCBP1, AC004381.6, SRRD, POLR1B, WDR5, EXOSC9, MRM2,
DNMT1, ATP6V1E2, FOXK2, NCAPG, PLK4, ZIC2, POLR3H, DHX37, TMEM201, CBX2, SMIM13, UNG, AUNIP, PARP2, NT5M, BRPF1, NCAPD2, MCMBP, C1QBP, NOP2, TAF5, PRC1, ILF2, MRM3, AFG2B,
CCT6A, EIF3D, DYNC1LI1, RHOQP1, RPL22L1, POLR3G, ZIC5, PBK, MCM6, NOP14, WDR43, CTU2, PHF13, SET, CCNE1, GTSE1, NIFK, SLBP, HEATR6, KTI12, RAN, ZNF416, DDN, DDX21, ADSL,
IRF2BP1, RPA2, CCT2, CCNF, GEMIN5, ZBTB39, NME1, DNAJC9, TYW3, IPO4, TFDP1, KIF2C, SAPCD2, NOL6, RAD23B, TCF3, SLC3A2, MCM5, TCP1, ZNF317, MCIDAS, PPAT, PLD6, FOXD1, ZBTB2,
SF3B3, EXO1, SNRPB, AIRIM, RRM1, BAZ1B, TRIM28, WDR3, GTPBP4, SF3B2, RSL1D1, NCAPG2, THOC3, ABCE1, STIP1, NOC2L, RP11-700F16.2, USP39, NCAPD3, NUP93, RP13-685P2.7, ZNF709, MIS18A, MRTO4, CAD,
NSMCE3, CCT8, DHX30, PPP1R8, PRMT5, POLR1E, DUSP9, CCT4, CRKL, CDK2, PPAN-P2RY11, PTDSS1, RP11-573D15.1, MRGBP, LMNB1, DNAAF5, UBE2O, EHMT2, CCNB3, ZBTB6, BUB1, ERCC6L, ZNF146, C4orf46, ERCC3,
CDCA5, DEPDC1B, MCM7, CSE1L, MEX3D, RNF4, WRAP73, TTC27, RPS6KA4, XRCC5, KPNA2, CCT3, CBFB, XRN2, ELAVL1, ZMYND19, CAMK2N2, KPNB1, HMGB2, MAD2L1, TTF1, MCM10, ZCCHC3, GMPS, FANCE,
CDK1, ENTR1, RPSA, MTA2, RRN3, LRP3, CKAP2L, SUPV3L1, RACGAP1, PRPF4, TAF5L, PGAM1, TSPAN5, ABHD16B, MCTS2, PPP5C, KIF11, RNF40, RFWD3, WNT3, DCLRE1A, BMS1, CCDC43, THAP12, ATMIN,
ARHGAP11A, SRSF1, RPL12, HSP90AB1, DHX33, MTHFD2, TSN, PTBP1, COPRS, HNRNPA0, SHMT2, FEN1, PAXIP1, POLE3, MED26, CHST14, RP11-598P20.3, DBF4, CDC6, PHKA1, CDCA7L, KIF4A, HSPD1, GINS1, RCC2,
PTPMT1, PPM1G, PIGW, HAUS6, CHAF1A, PGBD1, DDB1, RNF187, DDX47, ZNF670, PTDSS2, CDC7, SRRM3, TOPBP1, UNC5A, FOXD4, ZNF74, TCOF1, BOP1, NUP107, WDHD1, JAG2, BICD2, NUDT5, MMS19

Transcription factor: ZNF689 (zinc finger protein 689)
